# ZNF257 (zinc finger protein 257)

Organism: Homo sapiens
Source: ChEA3 tissue library, other lower GI
Content: genes co-expressed with the factor in samples of this tissue

Co-expressed genes (300):
ZNF43 HAUS3 GTPBP10 PHF6 CEP97 KRR1 CCDC66 ZNF253 CEP83 U2SURP MRE11 EFCAB7 SCAF11 KRABD5 RFX3 ICA1L CEP290 GPALPP1 GLMN CTD-2561J22.2 AC007000.10 ZNF682 FGFR1OP2 ZNF680 ZNF197
BNIP3P26 ZNF107 THOC2 IFT80 CEP85L RP11-474D14.2 ZNF799 ZNF737 ZFYVE16 ZNF431 SEPTIN14 RP11-678L1.1 ORC2 ZNF326 ST8SIA5 TYW5 CCP110 ZNF626 ZNF432 SREK1 BNIP3P17 ZNF117 ZNF287 USP1 SNRNP48
ZNF726 SUV39H2 RP3-382I10.7 CHORDC1 AACSP1 RP11-210N13.1 SMC5 DTWD2 PNISR SFPQ OTUD6B TAS2R20 APPL1 FUT9 BNIP3P39 CNOT7 DHX36 TIMM9P2 AC026348.1 CTD-2623N2.3 PABPC4L EIF4E ZBED8 PRPF40A PMS1
N4BP2L2 ALG6 RP11-611L7.2 AC008914.1 CTDSPL2 INSL4 ZCCHC4 ATG4C BCLAF1 ZNF732 ZNF37BP CARF HMGB1 TRNT1 CCDC82 PDE6C C5orf24 ZNF826P FANCM TDRD6 RP11-64D22.1 ATRX GEN1 MROH9 RP13-210D15.8
ZNF92 RBBP4 ASB4 ARID4B CUL5 CLHC1 MTBP ALG10B ANKRD26P4 TCERG1 ZNF595 SUZ12 ZNF624 NRG4 ZKSCAN1 C18orf54 EMC2 SRSF11 ICE2 DSCC1 ZNF572 KLHL28 IFT81 ZNF727 SMC6
RP11-586E1.1 MTX3 ARFIP1 NUCKS1 SPATA2P1 SAMD3 PIAS2 SRSF10 GPR137C ZNF354C ZNF300 PCDHB13 RPGR PCDHB12 RP1-290F12.3 RP11-478C6.6 ZNF470 TTC14 MSANTD3-TMEFF1 CRPPA RP11-724O16.1 NHS HAT1 ZNF676 CBR4
ARL6 WDR12 STAM2 ETAA1 ZNF667 TIA1 MRPL42 FAM76B BMPR1B B3GALNT1 NAA16 G2E3 RBM26 MIS18BP1 TRIM60P18 RP11-522B15.6 SLC68A2P POLE2 AEBP2 DPY19L2P1 TAF1B SOCS4 TAS2R14 ERGIC2 SCAI
AL596220.1 FZD3 ZNF230 GPR135 METTL14 ZNF763 THOC1 ZNF781 ZNF681 ZNF568 SOHLH2 SYNCRIP NAA15 RUFY2 ZNF678 LRRIQ3 SET SPRY3 RP11-526D8.11 TAFA2 DPY19L2 ZDHHC17 MICU3 ZNF100 RP11-995C19.2
DGKH LRRC34 JMY DCAF17 ZBTB26 EFCAB13 PSIP1 PARPBP ZNF441 ZNF443 PEX3 WDR35 PHIP AC079753.4 EEF1AKMT2 ZNF730 RP3-468K18.6 HACE1 FOXD4L5 TTC3P1 RBM41 ARL14EP TRIM33 RP11-258C19.4 ZNF85
ZNF709 SLC25A36 RP1-7G5.5 VNN3P TMEM123 CATSPERE ZNF708 DCAF10 RP11-798G7.4 RUFY3 SEC22A EIF3EP1 AL354822.1 RP11-613F22.6 ZNF812P POLI FRA10AC1 CTC-412M14.5 RBM25 SIKE1 IFNW1 HECTD2 ZWILCH RP11-420K14.6 PSMD12
CDH12P2 SYCP2 C1GALT1P1 GTF2A1 ZNF84 HNRNPDL ZNF260 TAF2 ZNF180 SLFN12 TFAM FANCL PARP11 PRKAA2 TRIM13 GPM6B RBAK PTBP2 RGS22 RP11-242D8.2 RP11-313J2.1 RP3-408N23.4 GNPDA2 CCNT2 ZNF887P
B3GLCT TMEM167B ZRANB2 RP11-255H23.5 TRMT9B ZNF675 CCAR1 TRA2B RP11-517P14.7 ZNF37A CRYZP1 HOOK3 ANGEL2 NAP1L1 EIF1AX DCD ZNF833P LRRC39 DZIP3 QTRT2 TRUB1 DEFB122 CTAGE7P KLF8 CASD1
